Kinase: OXSR1 (oxidative stress responsive kinase 1)
Species: Homo sapiens
Database: KEA3, PhosD.All library
Content: substrates predicted by PhosD

Predicted substrates (6):
EEF1D RALA RAP1A RHEB SLC12A1 SLC12A2
